Organism: Homo sapiens
Source: Enrichr library PFOCR Pathways 2023
Set type: genes read from a pathway figure of a published paper
Resource: https://pfocr.wikipathways.org/

Genes (30):
ALPL APC ATF2 AXIN2 CCN4 COL10A1 DKK1 EZH2 FRZB GDF5 GREM1 GSK3B ID1 LEF1 LRP5 LRP6 MATN3 MEPE RUNX2 SFRP1 SMAD1 SMAD2 SMAD3 SMAD4 SMAD5
SMURF2 SOX9 TAB1 TCF4 WNT3

Gene set: PMC5867295 F2
Study: PMC5867295
